SPATS2L
Homo sapiens, Harmonizome dataset Pathway Commons Protein-Protein Interactions

spermatogenesis associated, serine-rich 2-like.  (NCBI Entrez Gene Database, 26010)

Link: http://www.ncbi.nlm.nih.gov/gene/26010
Set type: interacting protein
Association: protein-protein associations from low-throughput or high-throughput protein-protein interaction data
Measurement: association by data aggregation

Genes (622):
U2AF2 USP7 XRCC1 CCT5 TRMT112 NPLOC4 SERBP1 MRPS23 TRMT61A A1CF ZRANB2 SNRPA1 C1QBP TRIM28 PCBP2 SOX15 DDX1 CNBP MORF4L2 ESF1 POLR2C RECQL EMG1 PRKCI SMARCAL1
DAP3 H1-5 LIG3 SUB1 NOP16 SRSF6 TRMT2A ADD3 RPL3 MAP4K4 DDX23 MRPL22 ADD1 IMPDH2 TSLIG2 ATIC DDX3X RPL35 BCAS2 S100A10 METTL17 FEN1 MRPS12 SRSF1 DIS3
H3-3A SF3A1 ACLY POLR2H H4C6 FUBP3 SGPL1 RSL1D1 POLR1C CCDC88C MRPS7 TFPI FMR1 HNRNPAB HNRNPC LSM6 RFC2 ZCCHC8 RBM14 RTCB DDX5 RBM3 POP4 SF3B5 NONO
CSTF3 NME1 POLR3D DDB1 SRP14 HARS1 HNRNPA2B1 LAD1 NXF1 EIF3A GRWD1 TARS2 MCM5 P4HB G3BP2 ESRP2 RBM26 HMGB1 HNRNPA0 CCT4 RPS29 NARS2 HDLBP HNRNPF ASF1A
CSTF2 GTF2E2 MRPS18C DDX18 PLRG1 MGME1 FBL NAA38 HNRNPD SNRNP200 RPS10 HARS2 NAT10 MATR3 MRPL16 HNRNPH3 TRMT6 IGF2BP2 LUC7L3 GTPBP1 MRPS35 NUCLEOLIN SART1 EWSR1 RPS4Y1
APEX1 HPSE RPN1 XRCC5 TIAL1 POLRMT HNRNPR RPS15A EIF4G1 PRPF3 EIF3C CCT2 CSNK2B DHX15 DDX47 CSDE1 HSPA8 FGFBP1 DRG1 HNRNPM RPL24 CENPV SREK1 SF3B1 KARS1
HSPA1B EPRS1 TSN SNRPB2 CAVIN1 CALD1 HNRNPDL CCT6A CELF1 PGD SRSF7 SUPV3L1 TIA1 IFI16 RPL27A HSPA9 FHOD1 CSNK2A1 SF3A3 SRP9 SMU1 DNAH1 RPS8 TRIM25 LRRC47
TOP1 HNRNPUL2 CRYBG1 PRRC2A ZC3HAV1 CMYA5 KHDRBS1 H1-2 C19orf53 EIF5B HADHB MARCKSL1 NELFB ANXA2 CMAS RPA2 NSUN2 ME2 RFC1 CWF19L1 SHMT2 IK SRPRA DDX46 DDX42
INTS3 POLR1A PTCD3 TRIM29 ZNF787 NUDT21 RTCA PCBP1 RPS3 NOP53 METTL16 SRPRB GAR1 MRPS9 EIF2S1 POLD1 EIF3D DECR2 HSD17B4 HP1BP3 TBL2 RRP12 BUD23 COLGALT1 MSH2
RPL31 CKAP5 HNRNPK DARS1 LYZ PRPF31 RPL23 NELFE SEPTIN9 LRPPRC EXOSC9 HNRNPH2 LUC7L2 RPL23A LDHA RPS6 SF3B2 SFPQ PKP3 MYBBP1A DUS3L LIN28B YTHDF3 CHERP XRN2
CKAP4 PES1 PDF RPL21 MRM1 HNRNPH1 PTBP3 RPL17 THUMPD1 TRMT61B TARDBP SNRPA PTCD1 CPSF2 CCDC59 RBM42 RPS19BP1 RPS18 TSLIG3C SNRPD2 PRPF8 TMEM109 RPA1 PNN IQGAP1
LSM2 PPP1CA EIF3K STRBP POLR3C ALYREF LSM7 NUSAP1 YBX3 EIF3M RNASEH1 HMGB3 CCT3 DAZAP1 EIF3L DDX55 DBR1 CHTF18 CDC5L RPS12 API5 RPS14 FXR1 STRAP U2SURP
EHHADH MOGS EXOSC6 LSM3 RFC4 CPSF7 TJP1 PUF60 GEMIN5 SRSF11 POLDIP3 PSPC1 DHX16 HS2ST1 ALKBH5 LONP1 NOC4L RBM22 GTF2E1 ASPH DDX39B EIF4E EXOSC7 RARS2 PECR
FUS HNRNPA3 HMGB2 COBLL1 NELFA H1-10 NOP9 HKDC1 EIF4A1 GUF1 CCAR1 NARS1 SNRPC NMT1 IGF2BP3 RPL36A PLOD1 EIF2S3 MRPS31 ZC3H4 AUH USP10 ATP5F1C HEXIM2 RPL26L1
RPS24 RBMX EEF1E1 MTHFD1 HNRNPLL RUVBL1 EXOSC4 CPT1A TSLIG3A RPS2 KPNA2 IGF2BP1 POP5 RBM10 ASCC3 SSBP1 CNP FASTKD2 METTL1 RFC3 H1-3 TSR1 EIF4B YTHDF2 ABCF1
PRRC2C TUBB POLR2B NOA1 MAZ PABPC1 IARS1 RPS4X RPS9 RPS28 EIF3I TRA2B ACOT9 RPP38 POP1 PBXIP1 DHX38 AKAP8 RPS4Y2 ERI1 RPS23 HNF4A DKC1 DDX6 HEXIM1
SF3B4 KLF16 H1-4 NME2 MPHOSPH10 UHRF1 PARP1 SDAD1 TXN CAPRIN1 HSDL2 CSTF1 TFB2M SNRNP70 EML4 MPG EIF3H RPP30 SRSF9 RPS25 POLG2 POLR3A SNRPD3 RPS7 RPS3A
NELFCD MARS1 NOP56 KCTD12 MRPS34 PEG10 UBC RARS1 FN1 TCP1 PRPF4 PPIG XRCC6 RNMT RPS26 SEPTIN7 RPL38 MCM4 LUC7L GRB7 MRPS2 RBM39 DDX56 SLX9 DHRS2
RPL27 RPS27 CHCHD1 H1-0 ILF3 GRSF1 MRPL11 BYSL POLR2E MSH6 RAMAC SNRPE POLR2A TMEM214 LARS1 DDX21 CTNND1 ZC3H15 KPNB1 SYNCRIP CPSF1 RBM19 MTHFD1L SMURF2 SND1
CAMSAP3 DTYMK MTREX EIF3E AP2A1 NFATC2IP LSM14B RBM12 MARK2 CCT7 DDX17 EXOSC5 ILF2 EIF2AK2 QARS CLPB STAU1 SRSF2 EIF2S2 GTF2B MRPS14 SSB SRSF3 ISG20L2 PRPF6
PRMT1 U2AF1 PPP1R10 CDC42 FAM120A COL17A1 SF3B3 PUS1 PLOD3 MRPS18B THRAP3 AIMP2 EPB41L2 RPUSD2 TDRD5 DHX9 MRPS27 RPA3 TJP2 CCDC124 LARP1 SLC1A3 PRP4K MCM3 PTBP1
RTRAF RPL5 LARP4 TFAM YTHDF1 SYNE1 ERH ARRB1 MAP4 DDB2 GTPBP10 RPS13 PRPF19 RPL32 PNPLA6 SNRPD1 PABPN1 FUBP1 ELAVL1 MRPS28 TUBA1C RXRB EIF4H ZC2HC1A PRKDC
RCC1 FARP1 TRIM56 TSLIG3B RPL22 NOLC1 RPS17 G3BP1 HNRNPA1 ABT1 RPL19 TOX4 HNRNPU MICU1 DNAJC9 LSM1 EIF3F MTDH MED1 TP53 TAF15 ATAD3A PIP4K2A RPS11 YBX1
PUS7 MGMT SLIRP BCLAF1 CPSF6 USP39 SCAF4 PEG3 MARCKS RBM15 TMPO LSM14A NSUN4 VARS2 DECR1 GTF2I EFTUD2 KHSRP DDX3Y POLR1G SUMO1 HNRNPL HNRNPUL1 IMP3 DPY30
RBM27 RPL8 ZFP91 DDX54 POLR2D AIMP1 MSH3 GPKOW SMARCC1 LRRC59 PLEC RPL26 SUPT5H EIF3B PLK1 SRSF4 UBAP2L EIF3G NOB1 SRRT CIRBP SRSF5
